Disease: duodenal ulcer
Species: Caenorhabditis elegans
Database: Alliance of Genome Resources disease annotations
Description: A PEPTIC ULCER located in the DUODENUM.
Identifier: DOID:1724
Synonyms: Curling's ulcer; Curling's ulcers; Curling ulcer; duodenal ulcers; stress ulcer
Parent terms: is a peptic ulcer disease
Evidence codes: IEA electronic annotation

Associated genes (4):
- smf-1 (NRAMP-like transporter smf-1): marker via orthology, IEA based on Slc11a2 (Rno)
- smf-3 (NRAMP-like transporter smf-3): marker via orthology, IEA based on Slc11a2 (Rno)
- aco-1 (Cytoplasmic aconitate hydratase): implicated via orthology, IEA based on Aco1 (Rno)
- sta-1 (Signal transducer and activator of transcription 1): implicated via orthology, IEA based on Stat3 (Rno)
